# PMC2744676 F2

Organism: Homo sapiens
Source: Enrichr library PFOCR Pathways 2023
Set type: genes read from a pathway figure of a published paper
Resource: https://pfocr.wikipathways.org/

Genes (9):
- BAD (BCL2 associated agonist of cell death)
- BAX (BCL2 associated X, apoptosis regulator)
- CDK4 (cyclin dependent kinase 4)
- CDK6 (cyclin dependent kinase 6)
- EGF (epidermal growth factor)
- EGFR (epidermal growth factor receptor)
- MTOR (mechanistic target of rapamycin kinase)
- PI3 (peptidase inhibitor 3)
- XIAP (X-linked inhibitor of apoptosis)

Study: PMC2744676
